Organism: Arabidopsis thaliana
Source: AGRIS AtRegNet (part 1 of 2)

DAP-seq targets, PMID 27203113 (5477):
2-Cys Prx B, 3BETAHSD/D2, 3xHMG-box1, 3xHMG-box2, A/N-InvF, AAE18, AAO2, AAP3, AAP6, AARE, AAT, AATP1, ABC4, ABCA10, ABCA11, ABCA3, ABCA5, ABCA7, ABCA8, ABCB11, ABCB12, ABCB13, ABCB14, ABCB19, ABCB2,
ABCB21, ABCB28, ABCB3, ABCB7, ABCC10, ABCC11, ABCC15, ABCC2, ABCC5, ABCC6, ABCD1, ABCE3, ABCF1, ABCG1, ABCG10, ABCG14, ABCG15, ABCG16, ABCG18, ABCG19, ABCG30, ABCG31, ABCG33, ABCG35, ABCG37,
ABCG38, ABCG39, ABCG4, ABCG8, ABCG9, ABCI15, ABCI16, ABCI19, ABI5, ABO6, ACA3, ACA4, ACA6, ACA8, ACBP1, ACBP3, ACHT1, ACHT3, ACL, ACLA-1, ACO2, ACOS5, ACP1, ACR3, ACS11,
ACS2, ACS4, ACS5, ACS7, ACS9, ACX1, ADF11, ADF2, ADG1, ADK, AE7, AFB2, AFB5, AFH14, AFR, AGC1.7, AGC2-1, AGD1, AGD4, AGD8, AGF1, AGL103, AGL104, AGL17, AGL18,
AGL33, AGL41, AGL67, AGL82, AGL83, AGL96, AGO2, AGO4, AGO7, AGP1, AGP11, AGP18, AGP19, AGP2, AGP20, AGP21, AGP24, AGT, AGY1, AHL20, AHP3, AIM1, AIR3, AIR9, AIRP1,
AIRP2, AK-HSDH I, AKN2, AL3, ALA3, ALB4, ALD1, ALDH10A9, ALDH5F1, ALE1, ALMT6, ALPHA DOX2, ALPHA-SNAP1, ALY1, ALY3, AMR1, AMT2, AMY1, ANAC026, ANAC087, AO1, AOC4, AOR, AOX1A, AP19,
AP4.3A, APC6, APD1, APD4, APG9, APK, APK1A, APK2A, APL, APP1, APPR6, APR1, APR2, APRL5, APT5, APX3, APX6, APY2, AR401, ARA12, ARAD1, ARAD2, ARC5, ARC6, ARCK1,
ARD3, ARD4, ARF1, ARF2, ARF22, ARF6, ARFA1D, ARFA1E, ARGAH2, ARI12, ARI4, ARI6, ARI8, ARL1, ARO1, ARO3, ARP, ARP1, ARP7, ARPC1B, ARPC3, ARR7, ARV1, ARV2, ASA1,
ASG7, ASL1, AST91, ASY2, ASY3, AT-IE, AT1G01080, AT1G01130, AT1G01150, AT1G01310, AT1G01320, AT1G01390, AT1G01660, AT1G01725, AT1G02020, AT1G02080, AT1G02110, AT1G02210, AT1G02330, AT1G02540, AT1G02750, AT1G02760, AT1G02770, AT1G02990, AT1G03010,
AT1G03140, AT1G03390, AT1G03440, AT1G03660, AT1G03670, AT1G03820, AT1G04090, AT1G04150, AT1G04230, AT1G04350, AT1G04360, AT1G04380, AT1G04470, AT1G04490, AT1G04500, AT1G04650, AT1G04810, AT1G04910, AT1G05020, AT1G05030, AT1G05060, AT1G05061, AT1G05220, AT1G05270, AT1G05310,
AT1G05320, AT1G05330, AT1G05370, AT1G05870, AT1G05920, AT1G05930, AT1G05950, AT1G05960, AT1G05990, AT1G06000, AT1G06148, AT1G06170, AT1G06440, AT1G06560, AT1G06580, AT1G06620, AT1G06630, AT1G06645, AT1G06840, AT1G07050, AT1G07120, AT1G07160, AT1G07190, AT1G07200, AT1G07280,
AT1G07460, AT1G07500, AT1G07550, AT1G07920, AT1G08005, AT1G08040, AT1G08125, AT1G08210, AT1G08270, AT1G08280, AT1G08310, AT1G08400, AT1G08790, AT1G08870, AT1G08910, AT1G09010, AT1G09060, AT1G09160, AT1G09370, AT1G09410, AT1G09510, AT1G09645, AT1G09660, AT1G09800, AT1G09812,
AT1G09890, AT1G10140, AT1G10220, AT1G10330, AT1G10340, AT1G10385, AT1G10586, AT1G10705, AT1G10750, AT1G10890, AT1G10900, AT1G11040, AT1G11070, AT1G11090, AT1G11160, AT1G11170, AT1G11330, AT1G11482, AT1G11690, AT1G11850, AT1G11900, AT1G12230, AT1G12244, AT1G12460, AT1G12470,
AT1G12540, AT1G12590, AT1G12672, AT1G12760, AT1G12790, AT1G12855, AT1G12870, AT1G13145, AT1G13195, AT1G13200, AT1G13310, AT1G13470, AT1G13480, AT1G13520, AT1G13670, AT1G13920, AT1G13970, AT1G13990, AT1G14070, AT1G14160, AT1G14200, AT1G14270, AT1G14300, AT1G14315, AT1G14390,
AT1G14640, AT1G14650, AT1G14686, AT1G14688, AT1G14710, AT1G14780, AT1G14930, AT1G15125, AT1G15200, AT1G15280, AT1G15290, AT1G15385, AT1G15730, AT1G15772, AT1G15810, AT1G15860, AT1G15970, AT1G16025, AT1G16320, AT1G16670, AT1G16680, AT1G16770, AT1G16950, AT1G16960, AT1G17010,
AT1G17160, AT1G17345, AT1G17360, AT1G17400, AT1G17410, AT1G17490, AT1G17495, AT1G17500, AT1G17600, AT1G17620, AT1G17680, AT1G17780, AT1G17850, AT1G17910, AT1G18060, AT1G18191, AT1G18420, AT1G18485, AT1G18490, AT1G18810, AT1G18900, AT1G18960, AT1G18980, AT1G19040, AT1G19160,
AT1G19200, AT1G19260, AT1G19310, AT1G19390, AT1G19410, AT1G19530, AT1G19650, AT1G19835, AT1G20060, AT1G20360, AT1G20490, AT1G20500, AT1G20691, AT1G20740, AT1G20750, AT1G20790, AT1G20795, AT1G20800, AT1G20810, AT1G20875, AT1G21070, AT1G21160, AT1G21220, AT1G21245, AT1G21330,
AT1G21340, AT1G21470, AT1G21480, AT1G21500, AT1G21520, AT1G21525, AT1G21528, AT1G21530, AT1G21560, AT1G21580, AT1G21590, AT1G21651, AT1G21670, AT1G21730, AT1G21738, AT1G21810, AT1G21835, AT1G22060, AT1G22230, AT1G22290, AT1G22510, AT1G22570, AT1G22580, AT1G22700, AT1G22810,
AT1G22930, AT1G23000, AT1G23040, AT1G23070, AT1G23230, AT1G23270, AT1G23350, AT1G23410, AT1G23450, AT1G23460, AT1G23510, AT1G23520, AT1G23530, AT1G23620, AT1G23770, AT1G23790, AT1G23830, AT1G23950, AT1G24160, AT1G24212, AT1G24267, AT1G24388, AT1G24420, AT1G24430, AT1G24640,
AT1G24650, AT1G24657, AT1G25390, AT1G25530, AT1G25570, AT1G25682, AT1G26130, AT1G26140, AT1G26180, AT1G26400, AT1G26410, AT1G26450, AT1G26500, AT1G26660, AT1G26680, AT1G26730, AT1G26790, AT1G26921, AT1G26930, AT1G26970, AT1G26990, AT1G27050, AT1G27090, AT1G27160, AT1G27260,
AT1G27270, AT1G27285, AT1G27470, AT1G27590, AT1G27595, AT1G27610, AT1G27660, AT1G27710, AT1G27850, AT1G27880, AT1G27930, AT1G28020, AT1G28100, AT1G28120, AT1G28240, AT1G28323, AT1G28465, AT1G28570, AT1G28610, AT1G28640, AT1G28650, AT1G28680, AT1G28930, AT1G29020, AT1G29025,
AT1G29100, AT1G29160, AT1G29200, AT1G29220, AT1G29290, AT1G29418, AT1G29420, AT1G29465, AT1G29490, AT1G29500, AT1G29520, AT1G29660, AT1G29710, AT1G29715, AT1G29730, AT1G29740, AT1G29800, AT1G30016, AT1G30050, AT1G30080, AT1G30160, AT1G30180, AT1G30190, AT1G30200, AT1G30430,
AT1G30470, AT1G30600, AT1G30660, AT1G30830, AT1G30860, AT1G31050, AT1G31300, AT1G31310, AT1G31450, AT1G31485, AT1G31520, AT1G31790, AT1G31920, AT1G31940, AT1G32045, AT1G32090, AT1G32160, AT1G32172, AT1G32415, AT1G32570, AT1G32730, AT1G32810, AT1G32880, AT1G32890, AT1G32910,
AT1G32970, AT1G32980, AT1G33050, AT1G33100, AT1G33120, AT1G33270, AT1G33290, AT1G33320, AT1G33380, AT1G33420, AT1G33500, AT1G33600, AT1G33700, AT1G33710, AT1G33813, AT1G33820, AT1G33840, AT1G33950, AT1G34020, AT1G34030, AT1G34041, AT1G34046, AT1G34050, AT1G34220, AT1G34320,
AT1G34360, AT1G34660, AT1G34680, AT1G34740, AT1G34842, AT1G35050, AT1G35110, AT1G35120, AT1G35186, AT1G35220, AT1G35320, AT1G35333, AT1G35350, AT1G35375, AT1G35535, AT1G35550, AT1G35570, AT1G35660, AT1G35735, AT1G35820, AT1G36060, AT1G36070, AT1G36105, AT1G36110, AT1G36220,
AT1G36225, AT1G36240, AT1G36270, AT1G36290, AT1G36330, AT1G36420, AT1G36440, AT1G36730, AT1G36732, AT1G36770, AT1G36880, AT1G37007, AT1G37020, AT1G37030, AT1G37080, AT1G37120, AT1G38430, AT1G40470, AT1G41760, AT1G41810, AT1G41820, AT1G41850, AT1G41860, AT1G42120, AT1G42350,
AT1G42400, AT1G42480, AT1G42610, AT1G42703, AT1G42924, AT1G43005, AT1G43010, AT1G43020, AT1G43030, AT1G43040, AT1G43140, AT1G43145, AT1G43150, AT1G43570, AT1G43575, AT1G43580, AT1G43630, AT1G43666, AT1G43715, AT1G43724, AT1G43775, AT1G43810, AT1G43835, AT1G43860, AT1G43883,
AT1G43900, AT1G43920, AT1G44050, AT1G44414, AT1G44780, AT1G44830, AT1G45063, AT1G45120, AT1G45760, AT1G46840, AT1G47265, AT1G47300, AT1G47310, AT1G47317, AT1G47360, AT1G47370, AT1G47465, AT1G47520, AT1G47530, AT1G48080, AT1G48090, AT1G48120, AT1G48220, AT1G48230, AT1G48250,
AT1G48280, AT1G48400, AT1G48405, AT1G48422, AT1G48610, AT1G48625, AT1G48730, AT1G48745, AT1G48810, AT1G48870, AT1G49015, AT1G49100, AT1G49150, AT1G49250, AT1G49350, AT1G49440, AT1G49450, AT1G49470, AT1G49750, AT1G49960, AT1G49980, AT1G49990, AT1G50130, AT1G50280, AT1G50330,
AT1G50380, AT1G50590, AT1G50630, AT1G50830, AT1G50880, AT1G50930, AT1G51040, AT1G51110, AT1G51160, AT1G51210, AT1G51230, AT1G51300, AT1G51340, AT1G51350, AT1G51402, AT1G51620, AT1G51790, AT1G51802, AT1G51830, AT1G51860, AT1G51890, AT1G51900, AT1G51990, AT1G52100, AT1G52110,
AT1G52130, AT1G52140, AT1G52190, AT1G52191, AT1G52315, AT1G52415, AT1G52420, AT1G52470, AT1G52565, AT1G52620, AT1G52660, AT1G52696, AT1G52750, AT1G52780, AT1G52790, AT1G53010, AT1G53050, AT1G53100, AT1G53180, AT1G53200, AT1G53220, AT1G53290, AT1G53330, AT1G53400, AT1G53430,
AT1G53450, AT1G53460, AT1G53543, AT1G53550, AT1G53610, AT1G53660, AT1G53780, AT1G53815, AT1G53930, AT1G53935, AT1G54217, AT1G54550, AT1G54850, AT1G54955, AT1G55030, AT1G55035, AT1G55040, AT1G55175, AT1G55205, AT1G55260, AT1G55390, AT1G55450, AT1G55550, AT1G55615, AT1G55700,
AT1G55770, AT1G56030, AT1G56040, AT1G56080, AT1G56100, AT1G56210, AT1G56390, AT1G56400, AT1G56423, AT1G56520, AT1G56620, AT1G56690, AT1G56710, AT1G56720, AT1G57565, AT1G57580, AT1G57660, AT1G57670, AT1G57720, AT1G57790, AT1G57860, AT1G58007, AT1G58040, AT1G58055, AT1G58120,
AT1G58122, AT1G58245, AT1G58248, AT1G58280, AT1G58400, AT1G58410, AT1G58643, AT1G59453, AT1G59550, AT1G59690, AT1G59740, AT1G59790, AT1G59800, AT1G59860, AT1G59950, AT1G60020, AT1G60330, AT1G60400, AT1G60420, AT1G60460, AT1G60720, AT1G60730, AT1G60750, AT1G60820, AT1G60890,
AT1G61150, AT1G61260, AT1G61310, AT1G61360, AT1G61370, AT1G61420, AT1G61460, AT1G61480, AT1G61500, AT1G61540, AT1G61550, AT1G61600, AT1G61610, AT1G61650, AT1G61660, AT1G61710, AT1G61860, AT1G61890, AT1G61990, AT1G62045, AT1G62170, AT1G62301, AT1G62320, AT1G62500, AT1G62550,
AT1G62630, AT1G62680, AT1G62820, AT1G62935, AT1G62981, AT1G63010, AT1G63100, AT1G63105, AT1G63170, AT1G63200, AT1G63210, AT1G63220, AT1G63230, AT1G63630, AT1G63860, AT1G63870, AT1G63880, AT1G64035, AT1G64065, AT1G64107, AT1G64270, AT1G64290, AT1G64330, AT1G64355, AT1G64510,
AT1G64530, AT1G64560, AT1G64572, AT1G64600, AT1G64680, AT1G64820, AT1G65010, AT1G65032, AT1G65160, AT1G65170, AT1G65342, AT1G65570, AT1G65810, AT1G66010, AT1G66060, AT1G66080, AT1G66090, AT1G66110, AT1G66180, AT1G66210, AT1G66235, AT1G66260, AT1G66440, AT1G66460, AT1G66540,
AT1G66780, AT1G66800, AT1G66810, AT1G66820, AT1G66830, AT1G66855, AT1G66860, AT1G66870, AT1G66910, AT1G66990, AT1G67020, AT1G67240, AT1G67250, AT1G67300, AT1G67365, AT1G67460, AT1G67520, AT1G67570, AT1G67580, AT1G67640, AT1G67650, AT1G67760, AT1G67856, AT1G67900, AT1G68200,
AT1G68220, AT1G68230, AT1G68240, AT1G68260, AT1G68340, AT1G68350, AT1G68620, AT1G68680, AT1G68700, AT1G68735, AT1G68820, AT1G68850, AT1G68905, AT1G69070, AT1G69100, AT1G69450, AT1G69523, AT1G69550, AT1G69572, AT1G69580, AT1G69590, AT1G69630, AT1G69790, AT1G69981, AT1G70040,
AT1G70100, AT1G70120, AT1G70250, AT1G70360, AT1G70400, AT1G70420, AT1G70430, AT1G70480, AT1G70500, AT1G70600, AT1G70640, AT1G70750, AT1G71000, AT1G71140, AT1G71360, AT1G71500, AT1G71850, AT1G72180, AT1G72240, AT1G72270, AT1G72340, AT1G72410, AT1G72430, AT1G72460, AT1G72480,
AT1G72780, AT1G72840, AT1G72890, AT1G72910, AT1G72960, AT1G73160, AT1G73210, AT1G73350, AT1G73440, AT1G73490, AT1G73700, AT1G73750, AT1G73760, AT1G73950, AT1G74010, AT1G74140, AT1G74150, AT1G74220, AT1G74330, AT1G74458, AT1G74680, AT1G74730, AT1G74750, AT1G74770, AT1G74800,
AT1G74820, AT1G74870, AT1G74940, AT1G75180, AT1G75210, AT1G75260, AT1G75295, AT1G75300, AT1G75360, AT1G75460, AT1G75530, AT1G75640, AT1G75770, AT1G76050, AT1G76120, AT1G76190, AT1G76600, AT1G76705, AT1G76830, AT1G76892, AT1G76980, AT1G77122, AT1G77260, AT1G77370, AT1G77500,
AT1G77660, AT1G77810, AT1G77890, AT1G77932, AT1G78030, AT1G78095, AT1G78400, AT1G78500, AT1G78640, AT1G78720, AT1G78780, AT1G78840, AT1G78940, AT1G78990, AT1G79030, AT1G79080, AT1G79510, AT1G79570, AT1G79620, AT1G80020, AT1G80140, AT1G80170, AT1G80280, AT1G80320, AT1G80520,
AT1G80540, AT1G80620, AT1G80870, AT1G80950, AT2G01010, AT2G01023, AT2G01275, AT2G01370, AT2G01372, AT2G01440, AT2G01460, AT2G01550, AT2G01560, AT2G01640, AT2G01667, AT2G01720, AT2G01780, AT2G01790, AT2G01810, AT2G01840, AT2G01900, AT2G02050, AT2G02430, AT2G02730, AT2G02830,
AT2G02870, AT2G02900, AT2G03130, AT2G03200, AT2G03250, AT2G03350, AT2G03420, AT2G03490, AT2G03500, AT2G03740, AT2G03900, AT2G03970, AT2G03972, AT2G03990, AT2G04039, AT2G04042, AT2G04050, AT2G04080, AT2G04090, AT2G04220, AT2G04305, AT2G04410, AT2G04440, AT2G04515, AT2G04520,
AT2G04800, AT2G04810, AT2G04820, AT2G04900, AT2G04920, AT2G04940, AT2G05030, AT2G05040, AT2G05060, AT2G05115, AT2G05120, AT2G05350, AT2G05360, AT2G05420, AT2G05430, AT2G05500, AT2G05600, AT2G05610, AT2G05647, AT2G05720, AT2G05750, AT2G05760, AT2G05803, AT2G05812, AT2G05830,
AT2G05960, AT2G05980, AT2G06025, AT2G06090, AT2G06140, AT2G06480, AT2G06540, AT2G06560, AT2G06570, AT2G06640, AT2G06822, AT2G06875, AT2G06906, AT2G06910, AT2G06920, AT2G06950, AT2G06980, AT2G07020, AT2G07100, AT2G07140, AT2G07360, AT2G07530, AT2G07550, AT2G07590, AT2G07700,
AT2G07716, AT2G07811, AT2G07880, AT2G08986, AT2G09860, AT2G09994, AT2G10150, AT2G10260, AT2G10300, AT2G10430, AT2G10557, AT2G10589, AT2G10602, AT2G10610, AT2G10614, AT2G10710, AT2G10730, AT2G10760, AT2G10810, AT2G10921, AT2G10975, AT2G11135, AT2G11150, AT2G11180, AT2G11190,
AT2G11235, AT2G11240, AT2G11330, AT2G11630, AT2G11778, AT2G11950, AT2G12025, AT2G12040, AT2G12320, AT2G12385, AT2G12410, AT2G12462, AT2G12470, AT2G12646, AT2G13080, AT2G13110, AT2G13115, AT2G13116, AT2G13125, AT2G13274, AT2G13420, AT2G13460, AT2G13542, AT2G13580, AT2G13700,
AT2G13895, AT2G13940, AT2G13950, AT2G14060, AT2G14080, AT2G14090, AT2G14190, AT2G14200, AT2G14285, AT2G14370, AT2G14535, AT2G14570, AT2G14590, AT2G14640, AT2G14690, AT2G14835, AT2G14900, AT2G14930, AT2G14940, AT2G15029, AT2G15160, AT2G15380, AT2G15420, AT2G15640, AT2G15740,
AT2G15760, AT2G15765, AT2G15815, AT2G15840, AT2G15850, AT2G15900, AT2G16010, AT2G16050, AT2G16245, AT2G16300, AT2G16310, AT2G16360, AT2G16380, AT2G16450, AT2G16460, AT2G16580, AT2G16710, AT2G16730, AT2G16760, AT2G16810, AT2G16840, AT2G16880, AT2G17033, AT2G17140, AT2G17160,
AT2G17170, AT2G17190, AT2G17442, AT2G17500, AT2G17540, AT2G17580, AT2G17670, AT2G17695, AT2G17723, AT2G17740, AT2G17760, AT2G17880, AT2G18140, AT2G18150, AT2G18180, AT2G18190, AT2G18193, AT2G18196, AT2G18340, AT2G18480, AT2G18600, AT2G18670, AT2G18690, AT2G18810, AT2G18900,
AT2G18970, AT2G19130, AT2G19180, AT2G19210, AT2G19290, AT2G19410, AT2G19420, AT2G19582, AT2G19630, AT2G19660, AT2G19796, AT2G19803, AT2G19825, AT2G20010, AT2G20030, AT2G20142, AT2G20170, AT2G20230, AT2G20320, AT2G20350, AT2G20360, AT2G20410, AT2G20450, AT2G20616, AT2G20625,
AT2G20690, AT2G20720, AT2G20724, AT2G20910, AT2G20921, AT2G20970, AT2G21160, AT2G21172, AT2G21200, AT2G21460, AT2G21550, AT2G21640, AT2G21680, AT2G21895, AT2G21905, AT2G22210, AT2G22360, AT2G22790, AT2G22960, AT2G23093, AT2G23110, AT2G23270, AT2G23321, AT2G23390, AT2G23400,
AT2G23700, AT2G23830, AT2G23834, AT2G23860, AT2G23960, AT2G23970, AT2G24020, AT2G24110, AT2G24130, AT2G24140, AT2G24160, AT2G24280, AT2G24285, AT2G24340, AT2G24360, AT2G24370, AT2G24460, AT2G24480, AT2G24510, AT2G24545, AT2G24680, AT2G24700, AT2G24735, AT2G24791, AT2G24800,
AT2G25040, AT2G25169, AT2G25220, AT2G25250, AT2G25310, AT2G25360, AT2G25380, AT2G25500, AT2G25570, AT2G25605, AT2G25690, AT2G25730, AT2G25760, AT2G25975, AT2G26120, AT2G26160, AT2G26440, AT2G26620, AT2G26680, AT2G26690, AT2G26692, AT2G26695, AT2G27060, AT2G27130, AT2G27140,
AT2G27160, AT2G27180, AT2G27430, AT2G27540, AT2G27610, AT2G27680, AT2G27730, AT2G27900, AT2G27930, AT2G28085, AT2G28090, AT2G28150, AT2G28270, AT2G28315, AT2G28426, AT2G28490, AT2G28510, AT2G28580, AT2G28690, AT2G28720, AT2G28780, AT2G28790, AT2G28810, AT2G28870, AT2G28970,
AT2G29010, AT2G29020, AT2G29040, AT2G29220, AT2G29250, AT2G29320, AT2G29360, AT2G29510, AT2G29590, AT2G29620, AT2G29790, AT2G29800, AT2G29930, AT2G30090, AT2G30115, AT2G30190, AT2G30220, AT2G30310, AT2G30320, AT2G30380, AT2G30600, AT2G30630, AT2G30680, AT2G30695, AT2G30810,
AT2G30840, AT2G30930, AT2G30942, AT2G30945, AT2G31018, AT2G31050, AT2G31100, AT2G31540, AT2G31560, AT2G31620, AT2G31690, AT2G31720, AT2G31850, AT2G31920, AT2G32020, AT2G32110, AT2G32150, AT2G32235, AT2G32350, AT2G32415, AT2G32500, AT2G32550, AT2G32630, AT2G32640, AT2G32730,
AT2G32750, AT2G32795, AT2G32820, AT2G33090, AT2G33200, AT2G33300, AT2G33320, AT2G33360, AT2G33420, AT2G33490, AT2G33520, AT2G33680, AT2G33796, AT2G33847, AT2G33855, AT2G33920, AT2G34020, AT2G34150, AT2G34290, AT2G34355, AT2G34360, AT2G34540, AT2G34610, AT2G34700, AT2G35130,
AT2G35170, AT2G35382, AT2G35390, AT2G35420, AT2G35430, AT2G35470, AT2G35490, AT2G35570, AT2G35615, AT2G35945, AT2G36360, AT2G36550, AT2G36650, AT2G36690, AT2G36700, AT2G36770, AT2G36780, AT2G36810, AT2G36980, AT2G37070, AT2G37220, AT2G37310, AT2G37320, AT2G37370, AT2G37580,
AT2G37840, AT2G37950, AT2G38240, AT2G38250, AT2G38350, AT2G38480, AT2G38544, AT2G38590, AT2G38640, AT2G38730, AT2G38790, AT2G38830, AT2G38900, AT2G39000, AT2G39280, AT2G39300, AT2G39320, AT2G39360, AT2G39410, AT2G39440, AT2G39790, AT2G39860, AT2G39870, AT2G39920, AT2G39975,
AT2G40095, AT2G40116, AT2G40130, AT2G40200, AT2G40240, AT2G40250, AT2G40260, AT2G40350, AT2G40390, AT2G40560, AT2G40580, AT2G40680, AT2G40710, AT2G40760, AT2G40802, AT2G40820, AT2G40910, AT2G41060, AT2G41150, AT2G41360, AT2G41473, AT2G41620, AT2G41780, AT2G41960, AT2G41970,
AT2G42005, AT2G42150, AT2G42180, AT2G42190, AT2G42290, AT2G42320, AT2G42365, AT2G42450, AT2G42460, AT2G42470, AT2G42480, AT2G42835, AT2G42930, AT2G42980, AT2G43260, AT2G43270, AT2G43445, AT2G43500, AT2G43600, AT2G43850, AT2G43860, AT2G43880, AT2G43890, AT2G43960, AT2G44090,
AT2G44120, AT2G44140, AT2G44195, AT2G44230, AT2G44370, AT2G44380, AT2G44390, AT2G44580, AT2G44780, AT2G44830, AT2G44930, AT2G45020, AT2G45120, AT2G45220, AT2G45530, AT2G45685, AT2G45695, AT2G45730, AT2G45850, AT2G45910, AT2G45920, AT2G46140, AT2G46420, AT2G47010, AT2G47210,
AT2G47310, AT2G47670, AT2G47690, AT2G48160, AT3G01030, AT3G01270, AT3G01300, AT3G01310, AT3G01400, AT3G01472, AT3G01660, AT3G01760, AT3G01830, AT3G01880, AT3G01920, AT3G02100, AT3G02220, AT3G02280, AT3G02480, AT3G02500, AT3G02590, AT3G02650, AT3G02832, AT3G02840, AT3G03060,
AT3G03230, AT3G03510, AT3G03560, AT3G03580, AT3G03680, AT3G03726, AT3G03855, AT3G03870, AT3G03930, AT3G04140, AT3G04150, AT3G04200, AT3G04210, AT3G04220, AT3G04230, AT3G04660, AT3G04860, AT3G04890, AT3G04980, AT3G05130, AT3G05193, AT3G05260, AT3G05320, AT3G05327, AT3G05340,
AT3G05390, AT3G05415, AT3G05470, AT3G05525, AT3G05540, AT3G05560, AT3G05600, AT3G05602, AT3G05640, AT3G05810, AT3G05835, AT3G05900, AT3G05936, AT3G05940, AT3G06035, AT3G06142, AT3G06170, AT3G06200, AT3G06335, AT3G06390, AT3G06530, AT3G06610, AT3G06630, AT3G06665, AT3G06890,
AT3G06920, AT3G06962, AT3G07000, AT3G07070, AT3G07230, AT3G07270, AT3G07310, AT3G07320, AT3G07340, AT3G07530, AT3G07580, AT3G07620, AT3G07660, AT3G07670, AT3G07810, AT3G07820, AT3G07830, AT3G08520, AT3G08530, AT3G08570, AT3G08670, AT3G09010, AT3G09020, AT3G09080, AT3G09162,
AT3G09180, AT3G09200, AT3G09330, AT3G09405, AT3G09440, AT3G09510, AT3G09690, AT3G09760, AT3G09830, AT3G09915, AT3G10020, AT3G10180, AT3G10250, AT3G10300, AT3G10310, AT3G10320, AT3G10540, AT3G10575, AT3G10590, AT3G10750, AT3G10820, AT3G10840, AT3G10880, AT3G10910, AT3G10912,
AT3G10930, AT3G10980, AT3G10986, AT3G11120, AT3G11250, AT3G11280, AT3G11300, AT3G11490, AT3G11773, AT3G11960, AT3G12180, AT3G12210, AT3G12370, AT3G12510, AT3G12545, AT3G12587, AT3G12710, AT3G12775, AT3G12850, AT3G13010, AT3G13020, AT3G13040, AT3G13070, AT3G13130, AT3G13224,
AT3G13225, AT3G13228, AT3G13229, AT3G13240, AT3G13277, AT3G13280, AT3G13370, AT3G13432, AT3G13480, AT3G13590, AT3G13594, AT3G13610, AT3G13672, AT3G13760, AT3G13770, AT3G13882, AT3G13898, AT3G13910, AT3G13980, AT3G14140, AT3G14190, AT3G14380, AT3G14410, AT3G14595, AT3G14820,
AT3G14960, AT3G14970, AT3G15040, AT3G15090, AT3G15110, AT3G15115, AT3G15180, AT3G15290, AT3G15380, AT3G15430, AT3G15460, AT3G15480, AT3G15700, AT3G15935, AT3G15940, AT3G15960, AT3G15970, AT3G16175, AT3G16200, AT3G16330, AT3G16510, AT3G16555, AT3G16600, AT3G16800, AT3G16850,
AT3G17030, AT3G17100, AT3G17110, AT3G17230, AT3G17265, AT3G17410, AT3G17620, AT3G17845, AT3G17850, AT3G18150, AT3G18180, AT3G18410, AT3G18420, AT3G18640, AT3G18670, AT3G18680, AT3G18700, AT3G18720, AT3G18779, AT3G18840, AT3G18870, AT3G18900, AT3G18952, AT3G19010, AT3G19055,
AT3G19085, AT3G19200, AT3G19274, AT3G19310, AT3G19320, AT3G19340, AT3G19460, AT3G19560, AT3G19610, AT3G19790, AT3G19800, AT3G19850, AT3G19895, AT3G19950, AT3G19970, AT3G19990, AT3G20155, AT3G20230, AT3G20280, AT3G20300, AT3G20350, AT3G20541, AT3G20620, AT3G20680, AT3G20820,
AT3G20850, AT3G20978, AT3G20980, AT3G21030, AT3G21040, AT3G21080, AT3G21100, AT3G21120, AT3G21130, AT3G21330, AT3G21480, AT3G21660, AT3G21670, AT3G21755, AT3G21910, AT3G21950, AT3G22030, AT3G22080, AT3G22104, AT3G22150, AT3G22183, AT3G22210, AT3G22415, AT3G22723, AT3G22870,
AT3G22920, AT3G22968, AT3G22970, AT3G23175, AT3G23350, AT3G23370, AT3G23420, AT3G23510, AT3G23540, AT3G23550, AT3G23620, AT3G23770, AT3G23930, AT3G24210, AT3G24216, AT3G24230, AT3G24240, AT3G24460, AT3G24530, AT3G24670, AT3G24710, AT3G24780, AT3G24840, AT3G25120, AT3G25130,
AT3G25200, AT3G25225, AT3G25240, AT3G25430, AT3G25450, AT3G25460, AT3G25510, AT3G25545, AT3G25573, AT3G25600, AT3G25670, AT3G25840, AT3G26100, AT3G26440, AT3G26470, AT3G26490, AT3G26540, AT3G26560, AT3G26612, AT3G26730, AT3G26782, AT3G26805, AT3G26820, AT3G26950, AT3G27030,
AT3G27150, AT3G27180, AT3G27327, AT3G27330, AT3G27400, AT3G27800, AT3G27865, AT3G27870, AT3G27880, AT3G27965, AT3G28010, AT3G28020, AT3G28040, AT3G28155, AT3G28193, AT3G28223, AT3G28370, AT3G28420, AT3G28510, AT3G28570, AT3G28580, AT3G28600, AT3G28610, AT3G28611, AT3G28770,
AT3G28790, AT3G28850, AT3G28855, AT3G28915, AT3G28918, AT3G28980, AT3G28985, AT3G29034, AT3G29153, AT3G29156, AT3G29170, AT3G29175, AT3G29220, AT3G29240, AT3G29252, AT3G29255, AT3G29300, AT3G29305, AT3G29340, AT3G29375, AT3G29515, AT3G29578, AT3G29612, AT3G29635, AT3G29636,
AT3G29710, AT3G29725, AT3G29774, AT3G29783, AT3G29784, AT3G29786, AT3G29792, AT3G30110, AT3G30150, AT3G30160, AT3G30170, AT3G30183, AT3G30212, AT3G30220, AT3G30280, AT3G30330, AT3G30380, AT3G30418, AT3G30436, AT3G30460, AT3G30520, AT3G30703, AT3G30705, AT3G30710, AT3G30718,
AT3G30727, AT3G30740, AT3G30820, AT3G30847, AT3G30852, AT3G31023, AT3G31317, AT3G31358, AT3G31420, AT3G31720, AT3G31910, AT3G31950, AT3G31960, AT3G32021, AT3G32060, AT3G32091, AT3G32115, AT3G32130, AT3G32360, AT3G32383, AT3G32385, AT3G32387, AT3G32455, AT3G32930, AT3G33055,
AT3G33058, AT3G33070, AT3G33097, AT3G33136, AT3G33163, AT3G33181, AT3G33187, AT3G33193, AT3G36659, AT3G39230, AT3G41979, AT3G42047, AT3G42054, AT3G42182, AT3G42220, AT3G42233, AT3G42386, AT3G42390, AT3G42430, AT3G42432, AT3G42540, AT3G42553, AT3G42570, AT3G42712, AT3G42713,
AT3G42714, AT3G42792, AT3G42800, AT3G42886, AT3G42890, AT3G42910, AT3G42950, AT3G43090, AT3G43140, AT3G43180, AT3G43200, AT3G43240, AT3G43315, AT3G43355, AT3G43357, AT3G43425, AT3G43470, AT3G43575, AT3G43622, AT3G43652, AT3G43723, AT3G43760, AT3G43826, AT3G43835, AT3G43910,
AT3G43955, AT3G43970, AT3G44000, AT3G44006, AT3G44080, AT3G44093, AT3G44100, AT3G44190, AT3G44262, AT3G44270, AT3G44380, AT3G44400, AT3G44510, AT3G44620, AT3G44700, AT3G44705, AT3G44760, AT3G44765, AT3G44770, AT3G44796, AT3G44800, AT3G44810, AT3G44955, AT3G44970, AT3G45020,
AT3G45030, AT3G45220, AT3G45243, AT3G45260, AT3G45275, AT3G45310, AT3G45330, AT3G45480, AT3G45490, AT3G45510, AT3G45530, AT3G45540, AT3G45560, AT3G45620, AT3G45730, AT3G45755, AT3G45760, AT3G45790, AT3G45851, AT3G45935, AT3G45940, AT3G46070, AT3G46080, AT3G46160, AT3G46170,
AT3G46206, AT3G46260, AT3G46345, AT3G46360, AT3G46400, AT3G46482, AT3G46500, AT3G46610, AT3G46710, AT3G46730, AT3G46750, AT3G46800, AT3G46870, AT3G46890, AT3G46910, AT3G47020, AT3G47030, AT3G47040, AT3G47180, AT3G47230, AT3G47330, AT3G47370, AT3G47480, AT3G47540, AT3G47590,
AT3G47875, AT3G48195, AT3G48220, AT3G48237, AT3G48346, AT3G48390, AT3G48660, AT3G48760, AT3G48770, AT3G49055, AT3G49140, AT3G49220, AT3G49410, AT3G49440, AT3G49520, AT3G49640, AT3G49650, AT3G49800, AT3G49930, AT3G49960, AT3G50040, AT3G50130, AT3G50160, AT3G50270, AT3G50280,
AT3G50290, AT3G50295, AT3G50300, AT3G50370, AT3G50376, AT3G50560, AT3G50625, AT3G50880, AT3G51120, AT3G51200, AT3G51220, AT3G51270, AT3G51280, AT3G51290, AT3G51320, AT3G51325, AT3G51410, AT3G51710, AT3G51760, AT3G51870, AT3G52110, AT3G52260, AT3G52350, AT3G52440, AT3G52460,
AT3G52480, AT3G52490, AT3G52500, AT3G52510, AT3G52520, AT3G52530, AT3G52580, AT3G52630, AT3G52860, AT3G53040, AT3G53600, AT3G53690, AT3G53830, AT3G53840, AT3G53980, AT3G54000, AT3G54390, AT3G54470, AT3G54510, AT3G54550, AT3G54680, AT3G54780, AT3G54800, AT3G54880, AT3G55050,
AT3G55420, AT3G55550, AT3G55665, AT3G55700, AT3G55710, AT3G55720, AT3G55810, AT3G56030, AT3G56080, AT3G56230, AT3G56740, AT3G56830, AT3G56870, AT3G56920, AT3G57120, AT3G57280, AT3G57340, AT3G57350, AT3G57460, AT3G57620, AT3G57800, AT3G57840, AT3G57880, AT3G57890, AT3G57910,
AT3G57940, AT3G57950, AT3G57958, AT3G57970, AT3G58020, AT3G58030, AT3G58050, AT3G58080, AT3G58150, AT3G58240, AT3G58270, AT3G58320, AT3G58330, AT3G58347, AT3G58380, AT3G58390, AT3G58400, AT3G58410, AT3G58420, AT3G58430, AT3G58590, AT3G58860, AT3G58890, AT3G59000, AT3G59052,
AT3G59080, AT3G59170, AT3G59300, AT3G59340, AT3G59415, AT3G59765, AT3G59930, AT3G60060, AT3G60075, AT3G60200, AT3G60210, AT3G60238, AT3G60270, AT3G60320, AT3G60340, AT3G60420, AT3G60560, AT3G60760, AT3G60920, AT3G61170, AT3G61198, AT3G61280, AT3G61290, AT3G61300, AT3G61310,
AT3G61320, AT3G61389, AT3G61390, AT3G61500, AT3G61610, AT3G61680, AT3G61755, AT3G62310, AT3G62320, AT3G62620, AT3G62650, AT3G62850, AT3G62860, AT3G62970, AT3G63230, AT3G63233, AT4G00040, AT4G00070, AT4G00165, AT4G00232, AT4G00700, AT4G00780, AT4G00840, AT4G00890, AT4G00960,
AT4G01000, AT4G01023, AT4G01090, AT4G01230, AT4G01240, AT4G01455, AT4G01460, AT4G01570, AT4G01780, AT4G01810, AT4G01960, AT4G01990, AT4G02030, AT4G02170, AT4G02230, AT4G02465, AT4G02480, AT4G02555, AT4G02650, AT4G02740, AT4G02800, AT4G02820, AT4G02850, AT4G02920, AT4G02930,
AT4G02950, AT4G03364, AT4G03370, AT4G03380, AT4G03420, AT4G03440, AT4G03450, AT4G03530, AT4G03590, AT4G03600, AT4G03630, AT4G03816, AT4G03824, AT4G03885, AT4G04090, AT4G04110, AT4G04170, AT4G04290, AT4G04296, AT4G04300, AT4G04316, AT4G04404, AT4G04410, AT4G04423, AT4G04440,
AT4G04520, AT4G04614, AT4G04660, AT4G04680, AT4G04730, AT4G04790, AT4G04925, AT4G04972, AT4G05073, AT4G05160, AT4G05240, AT4G05260, AT4G05310, AT4G05370, AT4G05400, AT4G05540, AT4G05583, AT4G05592, AT4G05600, AT4G05635, AT4G06479, AT4G06482, AT4G06489, AT4G06496, AT4G06522,
AT4G06526, AT4G06537, AT4G06548, AT4G06551, AT4G06557, AT4G06565, AT4G06570, AT4G06594, AT4G06598, AT4G06648, AT4G06700, AT4G06708, AT4G06710, AT4G06716, AT4G06718, AT4G07454, AT4G07550, AT4G07664, AT4G07770, AT4G07780, AT4G07803, AT4G07932, AT4G07935, AT4G07938, AT4G07947

Transcription factor: NAC004 (AT1G02230)
